CYRIB (Homo sapiens): relations recorded in curated interaction databases

CYRIB interacts with AGR2 (BioGRID) [PMID 30575818]; ANLN (BioGRID) [PMID 33961781]; BAG6 (IntAct) [PMID 32814053]; BBS1 (BioGRID) [PMID 33961781]; CABCOCO1 (BioGRID) [PMID 33961781]; CDK19 (BioGRID) [PMID 26186194, 28514442, 33961781]; CENPM (BioGRID) [PMID 33961781]; CFTR (IntAct) [PMID 36012204]; CHMP4C (BioGRID) [PMID 33961781]; CRCP (BioGRID) [PMID 33961781]; CYRIA (IntAct/BioGRID) [PMID 26186194, 28514442, 33961781]; DERL2 (BioGRID) [PMID 33961781]; DNAAF2 (IntAct/BioGRID) [PMID 26186194, 28514442]; DNAJB6 (BioGRID) [PMID 33961781]; DNAJC17 (BioGRID) [PMID 33961781]; ELAVL1 (BioGRID) [PMID 19322201]; EPB41L5 (BioGRID) [PMID 33961781]; EVA1C (BioGRID) [PMID 33961781]; FAM118B (BioGRID) [PMID 33961781]; FAM24B (BioGRID) [PMID 33961781]; FGF12 (BioGRID) [PMID 33961781]; GPM6A (BioGRID) [PMID 33961781]; GTF2E2 (IntAct/BioGRID) [PMID 28514442, 33961781]; GYPA (BioGRID) [PMID 33961781]; HIP1 (IntAct/BioGRID) [PMID 32296183].
CYRIB interacts with HSPA8 (BioGRID) [PMID 32687490]; IDH1 (BioGRID) [PMID 26344197]; IKBKE (IntAct) [PMID 17353931]; KLF11 (IntAct) [PMID 32814053]; KLK10 (BioGRID) [PMID 33961781]; KLRC4 (BioGRID) [PMID 33961781]; MAPK6 (IntAct/BioGRID) [PMID 21900206]; MAPT (IntAct) [PMID 35063084]; MRPL42 (BioGRID) [PMID 33961781]; MTAP (BioGRID) [PMID 26344197]; MTPN (BioGRID) [PMID 33961781]; NIF3L1 (IntAct/BioGRID) [PMID 25416956]; NTNG1 (BioGRID) [PMID 33961781]; NUFIP1 (IntAct/BioGRID) [PMID 26186194, 28514442]; OSGEP (BioGRID) [PMID 33961781]; P2RY6 (IntAct/BioGRID) [PMID 30833792]; PAQR3 (BioGRID) [PMID 33961781]; PCBP1 (BioGRID) [PMID 26344197]; PDC (BioGRID) [PMID 33961781]; PKM (BioGRID) [PMID 26344197]; PLD6 (BioGRID) [PMID 35007762]; POU2F2 (BioGRID) [PMID 33961781]; PPIL3 (BioGRID) [PMID 26344197]; PPME1 (BioGRID) [PMID 33961781]; PRELID1 (BioGRID) [PMID 33961781].
CYRIB interacts with PRKN (BioGRID) [PMID 35256949]; RAB3IL1 (IntAct/BioGRID) [PMID 28514442, 33961781]; RBM39 (BioGRID) [PMID 28302793]; RGS2 (BioGRID) [PMID 33961781]; RIGI (BioGRID) [PMID 32513696]; RNF4 (BioGRID) [PMID 29180619]; RPL35A (BioGRID) [PMID 33961781]; SELENBP1 (BioGRID) [PMID 26344197]; SERBP1 (BioGRID) [PMID 33961781]; SERINC2 (BioGRID) [PMID 33961781]; STAM (BioGRID) [PMID 33961781]; SYT6 (BioGRID) [PMID 33961781]; TALDO1 (BioGRID) [PMID 26344197]; TEX101 (IntAct/BioGRID) [PMID 30097533]; TFDP2 (BioGRID) [PMID 33961781]; THAP8 (BioGRID) [PMID 33961781]; TIMMDC1 (BioGRID) [PMID 33961781]; TMPRSS11A (BioGRID) [PMID 33961781]; TRIM25 (BioGRID) [PMID 29117863]; TRIM67 (BioGRID) [PMID 36215168]; UNK (BioGRID) [PMID 25737280]; VCP (BioGRID) [PMID 35562734]; WASHC3 (BioGRID) [PMID 33961781]; WIF1 (BioGRID) [PMID 33961781]; ZRANB1 (BioGRID) [PMID 35944360].